diaphragm dome
Mus musculus, Alliance of Genome Resources curated wild-type expression

Identifier: EMAPA:18046
Parent terms: part of diaphragm
Aspect: anatomical structure

Genes expressed here (6):
- Myh7 (myosin, heavy polypeptide 7, cardiac muscle, beta): (TS26, RNA in situ) PMID:25172430; (TS23, immunohistochemistry) PMID:25172430; 2 more
- Fgfrl1 (fibroblast growth factor receptor-like 1): (TS25, RNA in situ) PMID:25172430
- Myl3 (myosin, light polypeptide 3): (TS26, RNA in situ) PMID:25172430; (TS23, RNA in situ) PMID:25172430
- Myl1 (myosin, light polypeptide 1): (TS26, RNA in situ) PMID:25172430
- Myh3 (myosin, heavy polypeptide 3, skeletal muscle, embryonic): (TS26, RNA in situ) PMID:25172430
- Npnt (nephronectin): (TS24, RNA in situ) PMID:11546798
